# Lennox-Gastaut syndrome

Organism: Rattus norvegicus
Source: Rat Genome Database disease ontology annotations
Evidence codes: ISO sequence orthology; ISS sequence or structural similarity

A childhood electroclinical syndrome that is characterized by frequent seizures and intellectual disability that present in early childhood.

Genes annotated directly (12):
- Cacna1a (calcium voltage-gated channel subunit alpha1 A): ISO from ClinVar PMID:28492532
- Ccnd2 (cyclin D2): ISO from ClinVar PMID:24705253
- Chd2 (chromodomain helicase DNA binding protein 2): ISO from ClinVar PMID:25741868
- Dgkd (diacylglycerol kinase, delta): ISS from MouseDO
- Dnm1 (dynamin 1): ISO from ClinVar PMID:25741868
- Gabrb3 (gamma-aminobutyric acid type A receptor subunit beta 3): ISS from MouseDO
- Gabrg2 (gamma-aminobutyric acid type A receptor subunit gamma 2): ISO from ClinVar PMID:22539854
- Gatm (glycine amidinotransferase): ISO from ClinVar
- Hspa8 (heat shock protein family A (Hsp70) member 8): ISO from ClinVar PMID:25741868
- Rars2 (arginyl-tRNA synthetase 2, mitochondrial): ISO from ClinVar PMID:25741868
- Scn2a (sodium voltage-gated channel alpha subunit 2): ISO from ClinVar PMID:25741868
- Zeb2 (zinc finger E-box binding homeobox 2): ISO from ClinVar PMID:28492532

Identifier: DOID:0050561
Synonyms: childhood epileptic encephalopathy with diffuse slow spikes and waves; epileptic encephalopathy, Lennox-Gastaut type; Lennox-Gastaut syndromes; Lennox syndrome; macrocephaly and epileptic encephalopathy
Parent terms: is a childhood electroclinical syndrome
